# acute myocardial infarction

Organism: Danio rerio
Source: Alliance of Genome Resources disease annotations
Evidence codes: IEA electronic annotation

Associated genes (57):
- arhgap17b (Rho GTPase activating protein 17b): marker via orthology, IEA based on Arhgap17 (Rno)
- baxa (BCL2 associated X, apoptosis regulator a): marker via orthology, IEA based on Bax (Rno)
- c3a.1 (complement C3a, tandem duplicate 1): marker via orthology, IEA based on C3 (Hsa)
- c3a.2 (complement C3a, tandem duplicate 2): marker via orthology, IEA based on C3 (Hsa)
- c3a.3 (complement C3a, tandem duplicate 3): marker via orthology, IEA based on C3 (Hsa)
- c3a.4 (complement C3a, tandem duplicate 4): marker via orthology, IEA based on C3 (Hsa)
- c3a.6 (complement C3a, tandem duplicate 6): marker via orthology, IEA based on C3 (Hsa)
- c3b.1 (complement C3b, tandem duplicate 1): marker via orthology, IEA based on C3 (Hsa)
- c3b.2 (complement C3b, tandem duplicate 2): marker via orthology, IEA based on C3 (Hsa)
- cacng4a (calcium voltage-gated channel auxiliary subunit gamma 4a): marker via orthology, IEA based on CACNG4 (Hsa)
- cacng4b (calcium voltage-gated channel auxiliary subunit gamma 4b): marker via orthology, IEA based on CACNG4 (Hsa)
- casp3a (caspase 3, apoptosis-related cysteine peptidase a): marker via orthology, IEA based on Casp3 (Rno)
- casp3b (caspase 3, apoptosis-related cysteine peptidase b): marker via orthology, IEA based on Casp3 (Rno)
- casp7 (caspase 7, apoptosis-related cysteine peptidase): marker via orthology, IEA based on Casp7 (Rno)
- dram1 (DNA damage regulated autophagy modulator 1): implicated via orthology, IEA based on DRAM1 (Hsa) | marker via orthology, IEA based on Dram1 (Rno)
- dre-mir-21-1 (microRNA 21-1): marker via orthology, IEA based on MIR21 (Hsa)
- dre-mir-21-2 (microRNA 21-2): marker via orthology, IEA based on MIR21 (Hsa)
- dsc2l (desmocollin 2 like): marker via orthology, IEA based on Dsc2 (Rno)
- fosaa (Fos proto-oncogene, AP-1 transcription factor subunit a): marker via orthology, IEA based on Fos (Rno)
- fosab (Fos proto-oncogene, AP-1 transcription factor subunit b): marker via orthology, IEA based on Fos (Rno)
- gata5 (GATA binding protein 5): implicated via orthology, IEA based on GATA5 (Hsa)
- gpx3 (glutathione peroxidase 3): marker via orthology, IEA based on GPX3 (Hsa)
- gsk3ba (glycogen synthase kinase 3 beta, genome duplicate a): marker via orthology, IEA based on Gsk3b (Rno)
- ifng1 (interferon gamma 1): marker via orthology, IEA based on Ifng (Rno)
- ifngr2 (interferon gamma receptor 2): implicated via orthology, IEA based on IFNGR2 (Hsa)
- ikbkg (inhibitor of nuclear factor kappa B kinase regulatory subunit gamma): marker via orthology, IEA based on Ikbkg (Rno)
- il10 (interleukin 10): marker via orthology, IEA based on Il10 (Rno)
- il17a/f1 (interleukin 17a/f1): marker via orthology, IEA based on Il17a (Rno)
- il17a/f2 (interleukin 17a/f2): marker via orthology, IEA based on Il17a (Rno)
- il17a/f3 (interleukin 17a/f3): marker via orthology, IEA based on Il17a (Rno)
- il1b (interleukin 1, beta): marker via orthology, IEA based on Il1b (Rno)
- il1rl1 (interleukin 1 receptor-like 1): marker via orthology, IEA based on Il1rl1 (Rno)
- il6 (interleukin 6 (interferon, beta 2)): marker via orthology, IEA based on Il6 (Rno)
- itgam.2 (integrin, alpha M (complement component 3 receptor 3 subunit), tandem duplicate 2): marker via orthology, IEA based on ITGAM (Hsa)
- kif6 (kinesin family member 6): implicated via orthology, IEA based on KIF6 (Hsa)
- map1lc3a (microtubule-associated protein 1 light chain 3 alpha): marker via orthology, IEA based on Map1lc3a (Rno)
- mir126a (microRNA 126a): marker via orthology, IEA based on MIR126 (Hsa)
- mir146a (microRNA 146a): marker via orthology, IEA based on MIR146A (Hsa)
- mt-co2 (cytochrome c oxidase II, mitochondrial): marker via orthology, IEA based on Mt-co2 (Rno)
- ndufb5 (NADH:ubiquinone oxidoreductase subunit B5): marker via orthology, IEA based on Ndufb5 (Rno)
- plcg1 (phospholipase C, gamma 1): marker via orthology, IEA based on Plcg1 (Rno)
- ptena (phosphatase and tensin homolog A): marker via orthology, IEA based on PTEN (Hsa), Pten (Rno)
- ptenb (phosphatase and tensin homolog B): marker via orthology, IEA based on PTEN (Hsa), Pten (Rno)
- rhoaa (ras homolog gene family, member Aa): marker via orthology, IEA based on Rhoa (Rno)
- rhoab (ras homolog gene family, member Ab): marker via orthology, IEA based on Rhoa (Rno)
- rhoac (ras homolog gene family, member Ac): marker via orthology, IEA based on Rhoa (Rno)
- rhoca (ras homolog family member Ca): marker via orthology, IEA based on Rhoa (Rno)
- rhocb (ras homolog family member Cb): marker via orthology, IEA based on Rhoa (Rno)
- roraa (RAR-related orphan receptor A, paralog a): marker via orthology, IEA based on RORA (Hsa)
- rorab (RAR-related orphan receptor A, paralog b): marker via orthology, IEA based on RORA (Hsa)
- sdhb (succinate dehydrogenase complex, subunit B, iron sulfur (Ip)): marker via orthology, IEA based on Sdhb (Rno)
- serping1 (serpin peptidase inhibitor, clade G (C1 inhibitor), member 1): marker via orthology, IEA based on SERPING1 (Hsa), Serping1 (Rno)
- sqstm1 (sequestosome 1): marker via orthology, IEA based on Sqstm1 (Rno)
- tbx1 (T-box transcription factor 1): marker via orthology, IEA based on Tbx1 (Rno)
- tnfa (tumor necrosis factor a (TNF superfamily, member 2)): marker via orthology, IEA based on Tnf (Rno)
- zeb1b (zinc finger E-box binding homeobox 1b): marker via orthology, IEA based on Zeb1 (Rno)
- zgc:153993 (zgc:153993): marker via orthology, IEA based on Bax (Rno)

Identifier: DOID:9408
Parent terms: is a myocardial infarction
